Pointed domain
Homo sapiens, Harmonizome dataset InterPro Predicted Protein Domain Annotations

Link: https://www.ebi.ac.uk/interpro/entry/IPR003118
Set type: protein domain
Association: protein-protein domain associations by sequence similarity to domain signatures
Measurement: association by computational motif search

Genes (11):
- ERG (ETS transcription factor ERG)
- ETS1 (ETS proto-oncogene 1, transcription factor)
- FLI1 (Fli-1 proto-oncogene, ETS transcription factor)
- ETS2 (ETS proto-oncogene 2, transcription factor)
- GABPA (GA binding protein transcription factor subunit alpha)
- EHF (ETS homologous factor)
- SPDEF (SAM pointed domain containing ETS transcription factor)
- ETV6 (ETS variant transcription factor 6)
- ELF5 (E74 like ETS transcription factor 5)
- ETV7 (ETS variant transcription factor 7)
- ELF3 (E74 like ETS transcription factor 3)
